Gene list: Rigid spine syndrome ORPHA:97244
Species: Homo sapiens
Database: Enrichr library Orphanet Augmented 2021
Set type: genes associated with a disease
Resource: http://www.orphadata.org/

Genes (102):
ACTA1 ACTC1 ACTN2 ACTN3 ADPRHL1 ANKRD2 ART1 ART5 ASB10 ASB11 ASB12 ASB15 ASB5 ATP2A1 C10orf71 CACNA1S CACNG1 CASQ1 CASQ2 CAV3 CAVIN4 CKM COX6A2 CSRP3 DES
DHRS7C DUSP13B DUSP29 ENO3 FABP3 FITM1 HJV HRC HSPB3 HSPB7 ITGB1BP2 JPH2 KBTBD13 KLHL31 KLHL38 KLHL40 KLHL41 LDB3 LMOD2 LRRC14B LRRC30 MB MYADML2 MYBPC2 MYF5
MYF6 MYH1 MYH2 MYH6 MYH7 MYH8 MYL1 MYL11 MYL2 MYL3 MYL7 MYO18B MYOD1 MYOZ1 MYOZ2 MYOZ3 NMRK2 NRAP PGAM2 PPP1R3A PRSS42P PRSS44P PRSS45P RPL7P3 SCN4A
SELENON SGCA SGCG SH3BGR SLC2A4 SLN SMCO1 SMPX SMTNL2 SMYD1 SRL STYXL2 SYNPO2L SYPL2 TCAP TNNC1 TNNC2 TNNI1 TNNI3 TRDN TRIM54 TRIM63 UNC45B VGLL2 XIRP1
XIRP2 YIPF7
